Organism: Homo sapiens
Source: Enrichr library GO Biological Process 2026
Set type: genes annotated to a Gene Ontology biological process
Resource: http://www.geneontology.org/

Genes (15):
- ADAMTS12 (ADAM metallopeptidase with thrombospondin type 1 motif 12)
- ADAMTS7 (ADAM metallopeptidase with thrombospondin type 1 motif 7)
- CHADL (chondroadherin like)
- EFEMP1 (EGF-like fibulin extracellular matrix protein 1)
- GDF5 (growth differentiation factor 5)
- GREM1 (gremlin 1, DAN family BMP antagonist)
- NKX3-2 (NK3 homeobox 2)
- NR5A2 (nuclear receptor subfamily 5 group A member 2)
- PTHLH (parathyroid hormone like hormone)
- PTPN11 (protein tyrosine phosphatase non-receptor type 11)
- SNAI2 (snail family transcriptional repressor 2)
- SOX9 (SRY-box transcription factor 9)
- TGFBR1 (transforming growth factor beta receptor 1)
- WNT11 (Wnt family member 11)
- WNT9A (Wnt family member 9A)

Set: Negative Regulation of Cartilage Development (GO:0061037)
